absent tail
Mus musculus, Mouse Genome Informatics, Mammalian Phenotype annotations of single-gene genotypes

completely lacking the appendage at the caudal end of the vertebral column

Identifier: MP:0003456
Synonyms: tail less; tailless
Parent terms: is a abnormal tail morphology

Genes whose perturbation gives this phenotype (17):
- T2 (brachyury 2): T2<Tg(H2K)1Art>/T2<Tg(H2K)1Art> PMID:7589801
- T (brachyury, T-box transcription factor T): T<c-3H>/T<+> PMID:15384171; T<c>/T<+> PMID:5906493; T<Wis>/T<+> PMID:3422415; 3 more
- am (amputated): am/am; am/am PMID:670860
- Noto (notochord homeobox): Noto<tm1(cre/ERT2)Hssk>/Noto<tm1(cre/ERT2)Hssk> PMID:19720144
- st (shaker-short): st/st PMID:16577598
- Wnt3a (WNT family member 3A): Wnt3a<tm1Amc>/Wnt3a<tm1Amc> PMID:8299937; Wnt3a<tm1Amc>/Wnt3a<vt> PMID:8595882; Wnt3a<strtls>/Wnt3a<strtls> PMID:21559415
- Gena371: Gena371/Gena371<+>
- Msgn1 (mesogenin 1): Msgn1<tm1Wb>/Msgn1<tm1Wb> PMID:11124811
- Gdf11 (growth differentiation factor 11): Gdf11<tm1Sjl>/Gdf11<tm1Sjl> PMID:18519639; Gdf11<tm1Clf>/Gdf11<tm1Clf> PMID:12546816
- Ptk7 (PTK7 protein tyrosine kinase 7): Ptk7<b2b2445Clo>/Ptk7<b2b2445Clo>
- Rf (rib fusion): Rf/Rf
- Nog (noggin): Nog<tm1Amc>/Nog<tm1Amc> PMID:11330864; Nog<tm1Amc>/Nog<tm1Amc> PMID:18028901
- Cyp26a1 (cytochrome P450, family 26, subfamily a, polypeptide 1): Cyp26a1<tm1.1Hmd>/Cyp26a1<tm1.1Hmd> PMID:11157777
- Pcsk5 (proprotein convertase subtilisin/kexin type 5): Pcsk5<vcc>/Pcsk5<vcc> PMID:18519639; Pcsk5<tm2.1Prat>/Pcsk5<vcc> PMID:18519639; Pcsk5<b2b585Clo>/Pcsk5<b2b585Clo>
- Rpl38 (ribosomal protein L38): Rpl38<Ts>/Rpl38<+> PMID:14779008
- Rgsc431: Rgsc431/Rgsc431<+>
- Sp8 (trans-acting transcription factor 8): Sp8<tm1Smb>/Sp8<tm1Smb> PMID:14526104
